Ttr/Vi iModulon
Vibrio natriegens ATCC 14048, iModulonDB, dataset precise104

Function: biosynthesis of Vi antigen capsular polysaccharides and tetrathionate reductase 
Category: Structural components
Method: independent component analysis of an RNA expression compendium
Expression variance explained: 1.71%

Member genes:
- OpaR (PN96_RS01380): TetR/AcrR family transcriptional regulator [Transcription]
- PN96_RS03335: sigma-54 dependent transcriptional regulator [Signal transduction mechanisms]
- PN96_RS03740: c-type cytochrome [Energy production and conversion]
- PN96_RS03745: c-type cytochrome [Energy production and conversion]
- ttrA (PN96_RS03750): tetrathionate reductase subunit TtrA [Energy production and conversion]
- nrfD (PN96_RS03755): polysulfide reductase NrfD [Inorganic ion transport and metabolism]
- PN96_RS12285: hypothetical protein [Carbohydrate transport and metabolism]
- PN96_RS12290: glycosyltransferase [Cell wall/membrane/envelope biogenesis]
- PN96_RS12295: glycosyltransferase [Cell wall/membrane/envelope biogenesis]
- PN96_RS12300: glycosyltransferase family 4 protein [Cell wall/membrane/envelope biogenesis]
- PN96_RS12305: oligosaccharide repeat unit polymerase
- PN96_RS12310: hypothetical protein [Coenzyme transport and metabolism]
- PN96_RS12315: flippase [Function unknown]
- tviC (PN96_RS12320): Vi polysaccharide biosynthesis UDP-N-acetylglucosaminuronic acid C-4 epimerase TviC [Cell wall/membrane/envelope biogenesis]
- PN96_RS12325: four helix bundle protein [Translation, ribosomal structure and biogenesis]
- PN96_RS16045: ectoine synthase [Carbohydrate transport and metabolism]
- putP (PN96_RS16050): sodium/proline symporter PutP [Amino acid transport and metabolism]
- PN96_RS18285: SDR family oxidoreductase [Lipid transport and metabolism]
